Gene set: MP_ABNORMAL_LIPID_OXIDATION
Species: Mus musculus
Database: MSigDB 2026.2.Mm, Mammalian Phenotype Ontology
Description: anomaly in the process of removal of one or more electrons from a lipid, with or without the concomitant removal of a proton or protons, by reaction with an electron-accepting substance, by addition of oxygen or by removal of hydrogen
Exact source: MP:0010951

Members (52):
- Abhd6 (abhydrolase domain containing 6)
- Acacb (acetyl-Coenzyme A carboxylase beta)
- Acads (acyl-Coenzyme A dehydrogenase, short chain)
- Acot11 (acyl-CoA thioesterase 11)
- Adck2 (aarF domain containing kinase 2)
- Adipoq (adiponectin, C1Q and collagen domain containing)
- Akt1 (Akt serine/threonine kinase 1)
- Aldh1l2 (aldehyde dehydrogenase 1 family, member L2)
- Alkbh7 (alkB homolog 7)
- Arv1 (ARV1 homolog, fatty acid homeostasis modulator)
- C1qtnf12 (C1q and tumor necrosis factor related 12)
- C2cd5 (C2 calcium-dependent domain containing 5)
- C5ar2 (complement component 5a receptor 2)
- Ceacam2 (CEA cell adhesion molecule 2)
- Cers6 (ceramide synthase 6)
- Cyp2b10 (cytochrome P450, family 2, subfamily b, polypeptide 10)
- Cyp4f18 (cytochrome P450, family 4, subfamily f, polypeptide 18)
- Elovl6 (ELOVL fatty acid elongase 6)
- Eprs1 (glutamyl-prolyl-tRNA synthetase 1)
- Etfbkmt (electron transfer flavoprotein beta subunit lysine methyltransferase)
- Fmo5 (flavin containing monooxygenase 5)
- Fndc5 (fibronectin type III domain containing 5)
- Gt(ROSA)26Sor (gene trap ROSA 26, Philippe Soriano)
- Gyg1 (glycogenin 1)
- Hacd2 (3-hydroxyacyl-CoA dehydratase 2)
- Hacl1 (2-hydroxyacyl-CoA lyase 1)
- Hadh (hydroxyacyl-Coenzyme A dehydrogenase)
- Hadha (hydroxyacyl-CoA dehydrogenase trifunctional multienzyme complex subunit alpha)
- Hsd17b13 (hydroxysteroid (17-beta) dehydrogenase 13)
- Iigp1c (interferon inducible GTPase 1C)
- Lclat1 (lysocardiolipin acyltransferase 1)
- Mfsd2a (MFSD2 lysolipid transporter A, lysophospholipid)
- Mir22 (microRNA 22)
- Mlxip (MLX interacting protein)
- Mtln (mitoregulin)
- Nadk2 (NAD kinase 2, mitochondrial)
- Nr1i3 (nuclear receptor subfamily 1, group I, member 3)
- Oma1 (OMA1 zinc metallopeptidase)
- Pank1 (pantothenate kinase 1)
- Plaat1 (phospholipase A and acyltransferase 1)
- Plaat3 (phospholipase A and acyltransferase 3)
- Plin3 (perilipin 3)
- Plin5 (perilipin 5)
- Pon3 (paraoxonase 3)
- Ppara (peroxisome proliferator activated receptor alpha)
- Prdx3 (peroxiredoxin 3)
- Rgs16 (regulator of G-protein signaling 16)
- Rps9 (ribosomal protein S9)
- Sik2 (salt inducible kinase 2)
- Slc52a3 (solute carrier protein family 52, member 3)
- Tbc1d1 (TBC1 domain family, member 1)
- Tmem68 (transmembrane protein 68)
